# IgA, M, G, E

Organism: Homo sapiens
Source: Enrichr library Enrichr Users Contributed Lists 2020
Set type: gene lists contributed by users
Resource: https://maayanlab.cloud/Enrichr

Genes (72):
IGLC3, IGHG1, IGHV3-66, IGKV2-28, IGHA1, IGHV3-74, IGKV3-20, IGHV1-45, IGHV3-23, IGKV2-24, IGHV3-43, IGHV3-53, IGHV1-69D, IGHV1-58, IGHV3-20, IGHV3-21, IGKV2D-26, IGHV1OR21-1, IGHV3-73, IGHV3-33, IGHV1-46, IGHV3-64, IGKV2-30, IGHV6-1, IGHV1-8,
IGHV1-3, IGHV3-30, IGHV3OR16-10, IGHV3-30-3, IGKV3-11, IGKV2D-24, HLA-DRB3, IGHV3-64D, IGHV3OR16-8, IGHV1-38-4, IGHG2, JCHAIN, HLA-DRB5, IGKV2D-28, HLA-DRB4, IGHV1-24, IGHV1-69-2, IGHV3-13, IGKV3-7, IGHV2-26, IGHG4, IGKV3D-15, IGHV3-30-5, IGHV1-2, IGKV3D-20,
IGKV3OR2-268, IGKV1-27, IGLC2, IGHV1-69, IGHV1-18, IGLC6, IGHG3, IGKV3-15, IGHV3-9, IGKV2D-40, IGHA2, IGKC, IGKV2D-30, IGKV6D-41, IGKV4-1, IGKV3D-11, VSIG4, IGKV3D-7, HLA-DRB1, IGHV1OR15-1, IGHV1OR15-9, IGKV2-40
